Gene list: med14
Species: Homo sapiens
Database: Harmonizome dataset GeneRIF Biological Term Annotations
Description: mediator complex subunit 14. The activation of gene transcription is a multistep process that is triggered by factors that recognize transcriptional enhancer sites in DNA. These factors work with co-activators to direct transcriptional initiation by the RNA polymerase II apparatus. The protein encoded by this gene is a subunit of the CRSP (cofactor required for SP1 activation) complex, which, along with TFIID, is required for efficient activation by SP1. This protein is also a component of other multisubunit complexes e.g. thyroid hormone receptor-(TR-) associated proteins which interact with TR and facilitate TR function on DNA templates in conjunction with initiation factors and cofactors. This protein contains a bipartite nuclear localization signal. This gene is known to escape chromosome X-inactivation. [provided by RefSeq, Jul 2008] (NCBI Entrez Gene Database, 9282)
Set type: biological term
Association: gene-biological term associations from literature-supported statements describing functions of genes
Measurement: association by literature curation

Genes (4):
CSF2RB, MED1, MED14, NR3C1
